# positive regulation of gastrulation

Organism: Xenopus laevis
Source: Gene Ontology annotations
Aspect: biological process
Evidence codes: ISS sequence or structural similarity

Any process that activates or increases the frequency, rate or extent of gastrulation.

Genes annotated directly (1):
- lhx1.L (LIM homeobox 1 L homeolog): acts upstream of or within, ISS

Identifier: GO:2000543
Parent terms: is a regulation of gastrulation; is a positive regulation of embryonic development
Regulates: positively regulates gastrulation
